# nonetheless

Organism: Homo sapiens
Source: Harmonizome dataset GeneRIF Biological Term Annotations
Set type: biological term
Association: gene-biological term associations from literature-supported statements describing functions of genes
Measurement: association by literature curation

Genes (11):
BRCA2 EDN1 F3 BRCA1 MDM2 INS GRIN2B HTR2A HMGB1 TP53 FCGRT
